Organism: Homo sapiens
Source: miEAA, GO Annotations indirect mature

microRNAs (37):
hsa-miR-130b-3p hsa-miR-4658 hsa-miR-6830-5p hsa-miR-5585-3p hsa-miR-340-5p hsa-miR-3666 hsa-miR-301b-3p hsa-miR-302b-5p hsa-miR-4457 hsa-miR-96-5p hsa-miR-3927-3p hsa-miR-6790-5p hsa-miR-196b-5p hsa-miR-19b-3p hsa-miR-26a-5p hsa-miR-196a-5p hsa-miR-4758-5p hsa-miR-5003-5p hsa-miR-1909-5p hsa-miR-92a-3p hsa-miR-200c-3p hsa-miR-1271-5p hsa-miR-454-3p hsa-miR-374b-5p hsa-miR-19a-3p
hsa-miR-548c-3p hsa-miR-302d-5p hsa-miR-6831-5p hsa-miR-130a-3p hsa-miR-4295 hsa-miR-1238-5p hsa-miR-8485 hsa-miR-183-5p hsa-miR-26b-5p hsa-miR-484 hsa-miR-301a-3p hsa-miR-125b-5p

microRNA set: positive regulation of myeloid cell differentiation (GO:0045639)
